# protein ufmylation

Organism: Bos taurus
Source: Gene Ontology annotations
Aspect: biological process
Evidence codes: IBA biological aspect of ancestor; IEA electronic annotation; ISS sequence or structural similarity

Covalent attachment of the ubiquitin-like protein UFM1 to another protein.

Genes annotated directly (1):
- UBA5 (ubiquitin like modifier activating enzyme 5): involved in, IEA; ISS; IBA

Genes annotated directly: involved in, IEA (4):
A0A3Q1MFG6, A0AAA9S4Y4, CDK5RAP3, UFSP1

Genes annotated directly: involved in, IEA; ISS (4):
DDRGK1, UFC1, UFL1, UFM1

Identifier: GO:0071569
Parent terms: is a protein modification by small protein conjugation
Child terms with annotated genes: protein polyufmylation (5)
